Organism: Rattus norvegicus
Source: Rat Genome Database disease ontology annotations
Evidence codes: IEP expression pattern; ISO sequence orthology

Genes annotated directly (5):
- Ankk1 (ankyrin repeat and kinase domain containing 1): ISO PMID:18669994
- Drd2 (dopamine receptor D2): ISO PMID:18669994
- Foxo4 (forkhead box O4): IEP PMID:23292333
- Hectd4 (HECT domain E3 ubiquitin protein ligase 4): ISO from CTD PMID:35713687
- Aldh2 (aldehyde dehydrogenase 2 family member): ISO from CTD PMID:26711020

Further genes annotated to more specific terms (46):
- Ank3 (ankyrin 3)
- Apoe (apolipoprotein E)
- Arhgef10 (Rho guanine nucleotide exchange factor 10)
- Avp (arginine vasopressin)
- Bpifa1 (BPI fold containing family A, member 1)
- C3 (complement C3)
- C5 (complement C5)
- Camk2a (calcium/calmodulin-dependent protein kinase II alpha)
- Cat (catalase)
- Crhr1 (corticotropin releasing hormone receptor 1)
- Dio3 (iodothyronine deiodinase 3)
- Dnmt1 (DNA methyltransferase 1)
- Dnmt3b (DNA methyltransferase 3 beta)
- Ehmt2 (euchromatic histone lysine methyltransferase 2)
- Gabrb3 (gamma-aminobutyric acid type A receptor subunit beta 3)
- Gabrg2 (gamma-aminobutyric acid type A receptor subunit gamma 2)
- Grin2b (glutamate ionotropic receptor NMDA type subunit 2B)
- Hdac2 (histone deacetylase 2)
- Hdac4 (histone deacetylase 4)
- Hsd11b2 (hydroxysteroid 11-beta dehydrogenase 2)
- Htr2a (5-hydroxytryptamine receptor 2A)
- Igf1 (insulin-like growth factor 1)
- Igf1r (insulin-like growth factor 1 receptor)
- Mat2a (methionine adenosyltransferase 2A)
- Mecp2 (methyl CpG binding protein 2)
- Mir326 (microRNA 326)
- Mir7b (microRNA 7b)
- Mtr (5-methyltetrahydrofolate-homocysteine methyltransferase)
- Nos1 (nitric oxide synthase 1)
- Nr3c2 (nuclear receptor subfamily 3, group C, member 2)
- Oprk1 (opioid receptor, kappa 1)
- Oprl1 (opioid related nociceptin receptor 1)
- Pdyn (prodynorphin)
- Per2 (period circadian regulator 2)
- Pnoc (prepronociceptin)
- Pomc (proopiomelanocortin)
- Prl (prolactin)
- Pten (phosphatase and tensin homolog)
- Rasgrf1 (RAS protein-specific guanine nucleotide-releasing factor 1)
- Rhoa (ras homolog family member A)
- Rps6ka1 (ribosomal protein S6 kinase A1)
- Setd7 (SET domain containing 7, histone lysine methyltransferase)
- Slc25a12 (solute carrier family 25 member 12)
- Slc6a4 (solute carrier family 6 member 4)
- Tlr4 (toll-like receptor 4)
- Ube3a (ubiquitin protein ligase E3A)

Disease: alcohol-induced mental disorder
Disorders stemming from the misuse and abuse of alcohol.
Identifier: DOID:251
Synonyms: alcohol-induced disorder; alcohol-induced disorders
Parent terms: is a substance-induced psychosis; is a Alcohol-Induced Disorders, Nervous System
Child terms with annotated genes: fetal alcohol spectrum disorder (46); alcoholic psychosis (1)
